# MP_ABNORMAL_PRESOMITIC_MESODERM_MORPHOLOGY

Organism: Mus musculus
Source: MSigDB 2026.2.Mm, Mammalian Phenotype Ontology

any structural anomaly of the unsegmented field of paraxial mesoderm present posterior to the most recently formed somite pair, from which somites will form

Members (5):
Dact1, Dll3, Msgn1, Pdpk1, Wnt5a

Exact source: MP:0012182
